Organism: Homo sapiens
Source: ChEA3 tissue library, innate immunity
Content: genes co-expressed with the factor in samples of this tissue

Co-expressed genes (300):
RP3-455H14.1, TEX13D, CABP5, AC013470.8, XTBD1P2, OR4K2, RP11-73M18.11, RP11-552J9.1, RP11-348M3.6, CTD-3093B17.2, MTCO1P56, RP11-652G5.2, PRSS2, RP11-59H7.1, KIF4CP, AGGF1P10, CTB-2L9.1, CTC-505O3.1, RPL17P37, RP11-363I22.3, HMGN1P8, IGLV3-12, RP11-451O13.1, RP11-640N20.1, PRDM12,
IGLV3-1, HNF1B, PGM5P4, RP11-804F13.2, RP11-266L9.3, RP11-755J8.1, C9orf43, HHIPL1, UBE2D3P2, RP11-289I10.2, BCL6B, MTMR8, RP11-212P7.1, TRIM62, FAM194C, AL356289.1, ZNF616, RP11-401N16.2, RP11-38C17.1, BEND3P1, RPL13AP23, RP11-98J23.1, RP11-114F3.2, PRSS1, SLC25A42,
WDR5B, APOM, UBA52P7, EGF, RTTN, ADCY10, POM121L1P, PCDHGC5, RP3-472M2.2, RP11-167N24.3, MRPS21P9, KRT42P, MAST3, EEF1B2P1, CADPS2, DSCAML1, SLC6A16, PALB2, RP11-175P13.3, RP11-345J4.6, RP11-192C21.1, PRSS55, CYP3A7, GPR75, GYPE,
PRAMENP, CH17-125A10.1, RP11-727F15.14, PCDHGB2, KRT18P41, SULT2B1, DNAJB7, DOC2GP, IGHV3-74, STPG2, MKX, ECT2L, BMS1P7, RP11-6B6.3, RPL30P14, RP11-1012A1.4, DUX4L19, ZNF382, LIN9, PMP2, C16orf82, LBHD1, ZSCAN22, IGHJ6, DUSP8P5,
PABPC1P1, ZNF138, H1-12P, SULT1C5P, AC092106.1, EEF1AKMT2, COL4A4, CHIAP2, TBC1D27P, RP11-255H23.2, POMT1, G6PC2, KLHL11, ADAMTSL2, TARS2, IGLC5, MGAT4EP, VWA2, ITSN2, AC006987.4, PFN4, MPIG6B, ANGPTL1, HNRNPA1P3, SPDYE9,
DUX4, AC005300.5, ADCY10P1, HMGN1P10, KCNQ5, RP11-333E13.2, ASB15, GLUD1P3, RP11-791G16.2, ZNF570, SPDYE11, MED15P9, RP11-613M5.2, EGFL6, AIPL1, RGS22, RP11-102M11.1, RPL7AP26, WFDC12, NEURL1, CCDC13, FLT4, KRABD5, ADAMTSL5, FOXO1,
PIGO, SMIM15, MTRNR2L5, BBS12, ZNF574, CTA-276O3.4, GYPA, EXOC2, DLX6, CCDC28A-AS1, IGLC1, ZCWPW2, TP53I11, FAAHP1, TMPRSS7, HYLS1, RNF216P1, TTN, PTPRVP, AGGF1P8, RNF123, FADS6, SLC47A2, MMS19, AC005086.1,
TERF1, APOBEC3C, MRPL53P1, RP1-223H12.5, NPM1P17, RADX, IGSF9B, RPS18P12, SMYD5, DDX20, ZBTB14, AGAP12P, STPG1, CTD-3138B18.4, RP11-390M11.1, SDHAP1, EFHD1, LRRC56, PCSK7, RBM45, PRUNE1, CUZD1, GJD4, WDR70, BICDL2,
AC019109.1, NOL10, CRCP, DHRS1, DRC12, TBC1D5, FUT6, TPTE2P1, RP11-345P4.6, KIZ, RNF222, CCDC148, SULT2A1, NCBP1, ELOCP33, CD300LD, PCDHGA6, TSPAN31, RP11-175B9.3, ASZ1, RP11-179A10.2, UBE2Q2P2, RP11-701H24.9, COL9A1, CSNK1A1P1,
IGHVII-23-1, HRG, FCRL1, AKAP10, AGFG2, TIAM2, SLC18A1, RPS20P22, HIF1AN, RP6-218J18.2, RP11-778D9.4, SLC25A38, UBR7, FBXO2, TMEM232, RP11-261C10.7, PTER, MED21, AC092933.4, CTSLP2, ZNF157, RP11-96O20.4, MAP4K1, BRCC3, JPH3,
KLF2P2, UNC45A, VPS13B, GPR4, KBTBD12, LRRFIP1P1, ZNF66, AACSP1, NCOA5, ADH6, THOP1, SLC25A41, MEF2C, OXSM, B3GNT7, PATE4, RBPMS, MUC21, ACBD6, DNAH12, EPS15L1, AC008074.1, MS4A10, DNAJC30, PCDHB9,
KLHDC1, CCDC22, PPP1R3E, ZNF595, PEX39, NUDT4B, NUDT4P2, SPATA2P1, RP11-310N16.1, ZNF107, PBOV1, TFCP2, ANKZF1, RP3-449O17.1, CREB1, ANXA8, ETNPPL, PRKD2, SH2D6, ZNF200, RP11-365F18.3, RPL21P135, BHMT2, XXBAC-BCX105G6.12, ADAM29

Transcription factor: DMRTC2 (DMRT like family C2)
